muscle cell of metathoracic dorsal oblique muscle 1
Drosophila melanogaster, FlyBase phenotype annotations (phenotypic class, or the anatomical structure affected)

Any muscle cell (FBbt:00005074) that is part of some metathoracic dorsal oblique muscle 1 (FBbt:00058394).

Identifier: FBbt:00000563
Synonyms: muscle cell of metathoracic dorsal external oblique muscle 3; T3 deo3 cell; T3 DO1 cell
Parent terms: is a metathoracic dorsal oblique muscle cell; is a muscle cell of dorsal oblique muscle 1; part of metathoracic dorsal oblique muscle 1

Genes whose perturbation gives this phenotype (3):
- insc (inscuteable): insc<P49> PMID:9450926
- numb (numb): numb<3> PMID:9450926; numb<1> PMID:9450926
- Dr (Drop): Dr<Δ68> PMID:9486795
